Gene set: erks
Species: Homo sapiens
Database: Harmonizome dataset GeneRIF Biological Term Annotations
Set type: biological term
Association: gene-biological term associations from literature-supported statements describing functions of genes
Measurement: association by literature curation

Genes (32):
- ADAM17 (ADAM metallopeptidase domain 17)
- AKT1 (AKT serine/threonine kinase 1)
- CCND1 (cyclin D1)
- CDK4 (cyclin dependent kinase 4)
- DUSP6 (dual specificity phosphatase 6)
- EGFR (epidermal growth factor receptor)
- ESR1 (estrogen receptor 1)
- ETS1 (ETS proto-oncogene 1, transcription factor)
- GH1 (growth hormone 1)
- GNB3 (G protein subunit beta 3)
- GSTA1 (glutathione S-transferase alpha 1)
- HIF1A (hypoxia inducible factor 1 subunit alpha)
- HTR2C (5-hydroxytryptamine receptor 2C)
- HTR4 (5-hydroxytryptamine receptor 4)
- HTR7 (5-hydroxytryptamine receptor 7)
- IGK (immunoglobulin kappa locus)
- JUN (Jun proto-oncogene, AP-1 transcription factor subunit)
- LEP (leptin)
- MAPK1 (mitogen-activated protein kinase 1)
- MAPK14 (mitogen-activated protein kinase 14)
- MAPK3 (mitogen-activated protein kinase 3)
- MAPK8 (mitogen-activated protein kinase 8)
- MAPKAPK2 (MAPK activated protein kinase 2)
- MET (MET proto-oncogene, receptor tyrosine kinase)
- MMP9 (matrix metallopeptidase 9)
- NFKB1 (nuclear factor kappa B subunit 1)
- NOTCH1 (notch receptor 1)
- PTGS2 (prostaglandin-endoperoxide synthase 2)
- PTK2 (protein tyrosine kinase 2)
- TLR2 (toll like receptor 2)
- TNFSF11 (TNF superfamily member 11)
- TRIB2 (tribbles pseudokinase 2)
